# TG(18:2(9Z,12Z)/24:1(15Z)/22:6(4Z,7Z,10Z,13Z,16Z,19Z))

Organism: Homo sapiens
Source: Harmonizome dataset HMDB Metabolites of Enzymes
Set type: metabolite
Association: protein-metabolite associations by manual literature curation
Measurement: association by literature curation

Genes (34):
- CD36 (CD36 molecule (CD36 blood group))
- APOA5 (apolipoprotein A5)
- CETP (cholesteryl ester transfer protein)
- APOA1 (apolipoprotein A1)
- LPL (lipoprotein lipase)
- MGLL (monoglyceride lipase)
- DGAT2 (diacylglycerol O-acyltransferase 2)
- APOC3 (apolipoprotein C3)
- PNPLA4 (patatin like domain 4, phospholipase and triacylglycerol lipase)
- CPT1A (carnitine palmitoyltransferase 1A)
- APOB (apolipoprotein B)
- SLC27A1 (solute carrier family 27 member 1)
- CES1 (carboxylesterase 1)
- LIPE (lipase E, hormone sensitive type)
- DGAT1 (diacylglycerol O-acyltransferase 1)
- PNLIPRP1 (pancreatic lipase related protein 1)
- PLB1 (phospholipase B1)
- LIPG (lipase G, endothelial type)
- PNLIPRP2 (pancreatic lipase related protein 2 (gene/pseudogene))
- APOA4 (apolipoprotein A4)
- P4HB (prolyl 4-hydroxylase subunit beta)
- CPT2 (carnitine palmitoyltransferase 2)
- MOGAT1 (monoacylglycerol O-acyltransferase 1)
- LIPA (lipase A, lysosomal acid type)
- MOGAT2 (monoacylglycerol O-acyltransferase 2)
- MTTP (microsomal triglyceride transfer protein)
- PNLIP (pancreatic lipase)
- LIPF (lipase F, gastric type)
- PNPLA3 (patatin like domain 3, 1-acylglycerol-3-phosphate O-acyltransferase)
- CPT1B (carnitine palmitoyltransferase 1B)
- CEL (carboxyl ester lipase)
- MOGAT3 (monoacylglycerol O-acyltransferase 3)
- APOE (apolipoprotein E)
- LIPC (lipase C, hepatic type)

Link: http://www.hmdb.ca/metabolites/HMDB52619
